Organism: Homo sapiens
Source: GenCC gene-disease validity submissions

Genes (1):
- SLC25A20 (solute carrier family 25 member 20): definitive (autosomal recessive, Ambry Genetics); definitive (autosomal recessive, ClinGen) PMID:9399886 PMID:9686371; strong (autosomal recessive, Labcorp Genetics (formerly Invitae)) PMID:212138 PMID:10384384; supportive (autosomal recessive, Orphanet); 2 more

Disease: carnitine-acylcarnitine translocase deficiency
Identifier: MONDO:0008918
